# Epithelial cells, Milk

Organism: Homo sapiens
Source: singleCellBase
Tissue: Milk

Markers, PMID 33216249 (2):
CSN2, LALBA

Subtypes: Alveolar epithelial cells
Papers: Single Cell RNA Sequencing of Human Milk-Derived Cells Reveals Sub-Populations of Mammary Epithelial Cells with Molecular Signatures of Progenitor and Mature States:a Novel, Non-invasive Framework for Investigating Human Lactation Physiology
